tumor necrosis factor receptor binding (GO:0005164)
Homo sapiens, miEAA, GO Annotations indirect mature

microRNAs (239):
hsa-miR-382-3p, hsa-miR-3152-5p, hsa-miR-155-5p, hsa-miR-26b-5p, hsa-miR-3160-3p, hsa-miR-548b-5p, hsa-miR-6805-5p, hsa-miR-3665, hsa-miR-6867-5p, hsa-miR-4793-5p, hsa-miR-548c-5p, hsa-miR-193b-3p, hsa-miR-548t-5p, hsa-miR-6893-3p, hsa-miR-6778-3p, hsa-miR-16-5p, hsa-miR-7-1-3p, hsa-miR-106a-5p, hsa-miR-98-5p, hsa-miR-1827, hsa-miR-548ad-5p, hsa-miR-6731-5p, hsa-miR-4639-3p, hsa-miR-370-3p, hsa-miR-937-5p,
hsa-miR-548au-5p, hsa-miR-519a-3p, hsa-miR-548ae-5p, hsa-miR-769-5p, hsa-miR-4763-5p, hsa-miR-181b-5p, hsa-miR-7157-5p, hsa-miR-548az-5p, hsa-miR-6836-3p, hsa-miR-32-5p, hsa-miR-7160-5p, hsa-miR-4781-3p, hsa-miR-6894-3p, hsa-miR-3178, hsa-miR-93-5p, hsa-miR-5196-3p, hsa-miR-5088-3p, hsa-miR-6829-3p, hsa-miR-6081, hsa-miR-31-3p, hsa-miR-378a-3p, hsa-miR-4722-5p, hsa-miR-342-3p, hsa-miR-5009-3p, hsa-miR-1976,
hsa-miR-3202, hsa-miR-20b-5p, hsa-miR-18a-5p, hsa-miR-2467-3p, hsa-miR-545-3p, hsa-miR-622, hsa-miR-761, hsa-miR-150-5p, hsa-miR-6807-5p, hsa-miR-424-5p, hsa-miR-1179, hsa-miR-223-3p, hsa-miR-7162-3p, hsa-miR-3666, hsa-miR-6893-5p, hsa-miR-3116, hsa-miR-7154-3p, hsa-miR-548am-5p, hsa-miR-4257, hsa-miR-136-3p, hsa-miR-548a-5p, hsa-miR-25-3p, hsa-miR-4428, hsa-miR-4455, hsa-miR-6886-3p,
hsa-miR-19b-3p, hsa-miR-4711-3p, hsa-miR-558, hsa-miR-559, hsa-miR-203b-3p, hsa-miR-548ay-5p, hsa-miR-6846-5p, hsa-miR-6511a-5p, hsa-miR-4291, hsa-miR-483-5p, hsa-miR-502-5p, hsa-miR-6851-3p, hsa-miR-548e-5p, hsa-miR-20a-5p, hsa-miR-4284, hsa-miR-548i, hsa-miR-450a-5p, hsa-miR-4695-5p, hsa-miR-4286, hsa-miR-548ab, hsa-miR-4693-5p, hsa-miR-5688, hsa-miR-4649-3p, hsa-miR-548aq-5p, hsa-miR-548ar-5p,
hsa-miR-605-5p, hsa-miR-130a-3p, hsa-miR-485-5p, hsa-miR-6501-5p, hsa-miR-6165, hsa-miR-4423-5p, hsa-miR-6791-3p, hsa-miR-665, hsa-miR-519b-3p, hsa-miR-6733-3p, hsa-miR-6870-3p, hsa-miR-377-5p, hsa-miR-7158-3p, hsa-miR-6808-5p, hsa-miR-221-3p, hsa-miR-500a-5p, hsa-miR-324-5p, hsa-miR-140-5p, hsa-miR-6880-5p, hsa-miR-7847-3p, hsa-miR-130b-3p, hsa-miR-5690, hsa-miR-4707-3p, hsa-miR-548ak, hsa-miR-320a-3p,
hsa-miR-125b-5p, hsa-miR-744-3p, hsa-miR-548o-5p, hsa-miR-301b-3p, hsa-miR-4519, hsa-miR-26a-5p, hsa-miR-3120-3p, hsa-miR-6848-5p, hsa-miR-5008-5p, hsa-miR-149-5p, hsa-miR-6514-3p, hsa-miR-6499-3p, hsa-miR-3929, hsa-miR-371a-5p, hsa-miR-142-3p, hsa-miR-7-2-3p, hsa-miR-6884-5p, hsa-miR-19a-3p, hsa-miR-146a-5p, hsa-miR-519d-5p, hsa-miR-892b, hsa-miR-4302, hsa-miR-6888-5p, hsa-miR-548y, hsa-miR-526b-3p,
hsa-miR-203a-3p, hsa-miR-1183, hsa-miR-3690, hsa-miR-4530, hsa-miR-548j-5p, hsa-miR-1180-3p, hsa-miR-662, hsa-miR-17-5p, hsa-miR-4533, hsa-miR-4255, hsa-miR-187-3p, hsa-miR-183-5p, hsa-miR-145-5p, hsa-miR-605-3p, hsa-miR-124-3p, hsa-miR-4768-3p, hsa-miR-495-3p, hsa-miR-222-3p, hsa-miR-922, hsa-miR-455-3p, hsa-miR-769-3p, hsa-miR-519d-3p, hsa-miR-454-3p, hsa-miR-548ap-5p, hsa-miR-501-5p,
hsa-miR-30e-3p, hsa-miR-4295, hsa-miR-548h-5p, hsa-miR-3191-3p, hsa-miR-3679-3p, hsa-miR-200c-5p, hsa-miR-196a-5p, hsa-miR-92a-3p, hsa-miR-574-5p, hsa-miR-4279, hsa-miR-548bb-5p, hsa-miR-34a-5p, hsa-miR-6131, hsa-miR-5702, hsa-miR-301a-3p, hsa-miR-4276, hsa-miR-4774-3p, hsa-miR-653-5p, hsa-miR-6516-5p, hsa-miR-3619-5p, hsa-miR-766-5p, hsa-miR-519c-3p, hsa-miR-6890-3p, hsa-miR-548as-5p, hsa-miR-548d-5p,
hsa-miR-8085, hsa-miR-6777-3p, hsa-miR-29a-3p, hsa-miR-940, hsa-miR-548w, hsa-miR-361-3p, hsa-miR-6080, hsa-miR-1910-3p, hsa-miR-4478, hsa-miR-452-5p, hsa-miR-3976, hsa-miR-7112-3p, hsa-miR-548n, hsa-miR-4254, hsa-miR-615-3p, hsa-miR-186-5p, hsa-miR-4487, hsa-miR-1251-3p, hsa-miR-6077, hsa-miR-4310, hsa-miR-129-5p, hsa-miR-331-3p, hsa-miR-7844-5p, hsa-miR-6894-5p, hsa-miR-765,
hsa-miR-550a-3p, hsa-miR-6086, hsa-miR-451b, hsa-miR-302a-5p, hsa-miR-4694-5p, hsa-miR-3714, hsa-miR-24-3p, hsa-miR-320e, hsa-miR-197-3p, hsa-miR-143-3p, hsa-miR-4696, hsa-miR-106b-5p, hsa-miR-214-3p, hsa-miR-6746-5p
